Arachidonic acid metabolism
Danio rerio, FishEnrichr library KEGG 2019

Set type: genes taking part in a curated pathway

Genes (47):
alox12 alox5a cbr1 cbr1l cyp2p7 cyp2p8 cyp2u1 cyp4f3 ephx2 ggt1a ggt1b ggt1l2.2 ggt5a ggt5b gpx1a gpx2 gpx3 gpx7 gpx8 lta4h ltc4s pla2g10 pla2g12a pla2g12b pla2g1b
pla2g3 pla2g4aa pla2g4ab pla2g4f.1 pla2g4f.2 pla2g6 proca1 prxl2b ptgdsb.1 ptgdsb.2 ptges ptges2 ptges3a ptges3b ptgis ptgs1 ptgs2a ptgs2b rarres3l si:ch211-214p16.3 si:ch73-55i23.1 tbxas1
